# Signalling by NGF

Organism: Homo sapiens
Source: Harmonizome dataset Reactome Pathways 2014
Set type: pathway

Genes (287):
CASP3 JAK1 ADCY9 GRK2 PTPN11 KITLG FGF5 ATF1 PIK3CA MOV10 ARHGEF2 GRB2 RAC1 HDAC1 LINGO1 RALB TSC2 RIT1 PRKCD MAPK8 NRG2 MAGED1 FGD1 PLEKHG2 ARHGEF11
ARHGEF18 CASP2 TIAM1 NFKB1 ARHGEF17 CDKN1B AGO3 CRKL IL6ST AKT2 NRG3 IL6R LCK MAPKAPK3 CDK1 VAV1 ERBB4 RPS6KA5 PIK3R2 PDGFRB MCF2 EGF RAP1A ARHGEF16 FGD2
ADCY2 ARHGEF1 KLB AGO1 AKT3 IRAK1 HRAS FGF23 FOXO4 PIK3CB ITSN1 ADCY1 ARHGEF4 RAPGEF1 KRAS CD28 CDKN1A PDGFRA IL6 SRC ADAM17 ADORA2A NTRK2 PLCG1 ARHGEF9
CALM1 ITPR3 EREG FGF2 ITPR1 MTOR PRKCA MAPKAPK2 RALA AKT1 FGF16 CREB1 GSK3B SH3GL2 AP2A2 CD86 FGF19 PPP2R1B DUSP6 PRKAR1A RPS27A MAPK7 THEM4 ADCYAP1 PIK3CD
PDGFB FURIN DUSP4 NRAS PRKAR2B PDPK1 ADCYAP1R1 DNAL4 MLST8 ADCY4 YWHAB CRK STAT3 TNRC6A JAK2 CHUK AP2B1 RALGDS VAV2 MAPKAP1 PRKACB AGO2 NRG1 PSENEN MAG
PIK3R1 ADCY5 MAPK12 FGFR1 ARHGEF6 PDE1B RPS6KB2 IRS2 NGF TIAM2 PRKACG OMG FGFR3 SORCS3 TNRC6C TRIO FGF4 AATF SOS1 FOXO1 SOS2 HDAC3 BEX3 KALRN HDAC2
UBC UBB SHC3 AGO4 FGFR2 GSK3A ARHGAP4 PDGFA NGFR RPS6KA1 PPP2CA PRKAR2A ARHGEF3 RPS6KA2 RIPK2 PRKAR1B NRG4 FGF1 FGF8 MEF2A FGD4 MAP2K2 BCL2L11 MIR26A1 PDE1A
ARHGEF12 TNRC6B FGF3 FGFR4 AP2S1 ADCY6 IRS1 MAPK1 KIT APH1A PRKCI VAV3 MYD88 AKAP13 ECT2 PRKCG FGF20 PPP2R1A CD19 OBSCN RELA MEF2C RPS6KA3 RASGRF2 PRKACA
AKT1S1 ELK1 FGD3 PRKCE RICTOR MAPK13 GAB1 FGF9 FRS2 DNM2 DNM1 ADCY8 MAPK14 RIT2 PIK3R3 DUSP7 ARHGEF7 ADCY3 PSEN2 RHOA BAD IKBKB NTRK1 CAMK4 PDE1C
TRAF6 CLTA ADCY7 CASP9 FGF17 MAP2K5 HBEGF SMPD2 SHC2 FGF7 CD80 PTEN TRIB3 EGFR AP2M1 NET1 PCSK5 PLEKHG5 NR4A1 ERBB3 BRAF RAF1 PHLPP2 AP2A1 PPP2CB
FGF6 PRDM4 PCSK6 NGEF FGF10 KIDINS220 MIR26A2 PPP2R5D NCSTN PHLPP1 SQSTM1 NFKBIA MCF2L SHC1 MAPK3 TRAT1 ITGB3BP DNM3 KL DUSP3 ITPR2 YWHAE ABR UBA52 BTC
FOXO3 ARHGDIA MAP2K1 FYN APH1B FGF22 TYK2 MAPK11 MDM2 ERBB2 FGF18 RTN4

Link: http://www.reactome.org/PathwayBrowser/#/R-HSA-166520
